# White blood cell abnormality

Organism: Homo sapiens
Source: DisGeNET, all sources
Class: Finding

Score 0.1 to 0.3 (8):
CLCN7, DKC1, LBR, PARN, TERT, TINF2, RTEL1, ACD

UMLS: C0152009
